Gene list: K029AX
Species: Homo sapiens
Database: Enrichr library DepMap CRISPR GeneDependency CellLines 2023
Set type: genes whose CRISPR knockout reduces the fitness of a cancer cell line
Resource: https://depmap.org/

Genes (507):
RBFA, COA5, CCND3, NISCH, MRPL54, ERAL1, CARM1, MTRF1L, MAPK1, PSME3, ZNF181, MLX, CDS2, PRORP, ATIC, NAA30, KIF18B, TOX4, OR6C6, CENPP, MRPS27, MTMR9, ATXN7L3, PPCDC, DYNLT3,
COASY, TBC1D10B, UGP2, HARS2, PPP2R2A, NEB, METTL1, CPOX, OR4N2, MTG1, DROSHA, BCL9, GPT, DICER1, PRPF39, COP1, SIVA1, PPP6R3, CNOT9, PGM3, TAFAZZIN, PDCD6IP, RHOA, NARS2, EPN2,
STT3A, BCS1L, CPAP, ZZEF1, COX18, MTRFR, COA3, SLC39A10, IDH3A, PAXIP1, GPATCH1, PRRC2C, MARCHF5, COX4I1, IL17D, TKT, ZBTB9, GOLGA8R, NDUFAF7, SPTSSA, RCC1L, BAP1, DLST, SMG8, IRF4,
TUBB4B, RNF14, GSDMA, MRPS18B, ADSS2, ACAD9, FANCF, RAB34, CYP26A1, POU2F1, CRYGD, TRMT10C, SCG5, UQCRB, TAF3, CBFB, NDUFA6, VANGL2, CCNT1, SMARCD1, ZNF283, STAG2, PRKRIP1, FPGS, MEIOC,
FBXO41, MRPS30, MED13L, PALM, CASC3, HOXC8, PFAS, ZBTB24, CHRNG, MBTPS2, LPO, VCF2, RPUSD4, ZFX, FERMT2, CHTF8, MRPS28, BRAP, TMEM242, TMX2, BOD1L1, MTFMT, ARHGAP11A, TADA3, COX15,
REV1, LTAP1, HK2, RSRP1, LACTB, SEPHS2, SOX10, PXN, KLF16, MDM2, EIF4H, NDUFA9, MRPS7, INTS10, H2AC25, PPM1D, HAP1, SLC38A2, SUCLA2, NSMCE2, THOP1, SLC25A22, DRG1, HAPLN2, CUL2,
DEFB135, UBE2Q1, KRTAP4-9, MRPL40, C18ORF21, ELOA, C1QBP, UBL7, MXRA7, DRAP1, LIAS, TMCO6, TRNP1, DHX30, SEPTIN2, SLC35A1, KHDC4, HOXB9, GAGE12H, COX10, POLE4, COA7, ACD, ZNF687, ADAT2,
TUB, RASA4, DPH6, SETD2, WDR48, GOLGA8N, PALB2, KIF20B, IREB2, NDUFA13, BOLA3, PDSS1, CAD, COQ10B, CYC1, TIMM8A, SNX18, CDK6, GSK3A, CRTC2, DUOXA2, B4GALT5, AVPR1A, RRAGA, DNAJC2,
YME1L1, OLA1, MT1X, LCMT1, POLR1G, TSPYL6, SSBP3, CEP55, ATP1B3, HLA-C, SPATA2L, FOXRED1, MRPS6, GSTA2, SPNS1, XRCC1, TIMM17A, NDUFA8, ARTN, CDC42SE1, TNXB, MICOS10, POLG, GBP4, PIK3R4,
HSPA14, CKS2, PRKACA, CCP110, NDUFS7, ZNF622, WAPL, LARS2, OR8A1, KAT2A, SLC52A3, PEAR1, PPIH, ZFC3H1, QRSL1, NRDC, TLCD3B, ARL4D, TRAPPC14, RSAD1, SLC7A5, WDR45, NAF1, CD276, MTMR6,
MED25, C1QTNF4, TXNDC17, KRTAP10-9, MRPL16, PPME1, SNAP29, EEF1AKMT3, SETD1B, BORCS7, MZT2A, MRPL17, SOX9, SLC3A2, TUBD1, DGKD, TRNAU1AP, ZEB2, MRPS25, MZF1, MRPL48, COX6B1, FDX1, ARPC2, COG6,
THAP7, CSH2, PSTK, TIPRL, ANKRD52, KNTC1, EARS2, HEMK2, LENG1, MRPL12, SERF2, OGA, ISCA1, PSMG1, CIT, COQ5, SEPSECS, OR4K13, HSD17B10, SLC25A5, SURF2, ANTXRL, IRS2, PYURF, SAPCD2,
KXD1, CRACD, NFYA, TAF6L, ILK, SPRN, MTHFD1, H3C10, POC1A, CEP295, RTL8C, NXNL2, NDUFA2, MAFG, HYI, UFM1, MRPL9, GLRX3, SYNCRIP, AHDC1, SELENOI, DNM1, NGLY1, COX6C, CNOT6L,
CRLF3, MRPL19, CTDNEP1, NDUFB4, VCL, TMEM41B, PRKAR2A, CENPF, KIF15, MRPS2, GLRX5, PREPL, ZNF395, PBX2, FOXK1, CEP290, OSGIN2, UBA5, MRPL44, KIF2C, INHBE, PLEKHM1, H3C7, CPAMD8, NFKBIA,
DOCK7, HAPSTR1, MRPL3, DDN, TPH2, TADA2A, NSUN4, LIMD2, GFM1, DUSP4, CYB5B, ECSIT, L3MBTL1, SDF2L1, AK2, CSNK1A1L, ENSA, BRAF, MRPS35, ZFP36L2, DPY30, TMEM127, PEA15, ARHGAP1, MESD,
HMGCLL1, METTL17, UBE2H, NSMCE1, MRPS9, ZWILCH, SINHCAF, IER5, POGZ, UQCRQ, NPB, WWTR1, IFT70A, SLC35A2, FIS1, CCDC85B, PDS5A, TFAP2A, CWC25, TEDC2, XAGE3, CCDC12, MIMS1, MRPL50, LSM12,
ZNF217, MRPL58, REEP1, NDUFB11, KGD4, RRP36, PTK2, SCO1, SLC35G1, DPM1, CRTC3, PEX1, GFOD2, CXXC1, TMEM243, MRPL28, SMARCC1, RBKS, PEX10, FGFBP3, HEATR3, GART, MRPL15, PILRA, ITGAV,
NDUFS2, DDX28, KRTAP5-1, COBL, NDUFA1, OCLN, ZDHHC17, NFE2L1, PHF12, AARS2, PTK6, PPA2, ARHGEF5, CYB561, MCMBP, LST1, UBIAD1, NSMCE4A, FOXO3B, CEP43, LMOD3, MYRIP, CMAS, GET4, FASN,
SMARCA4, TTLL5, MRPL2, ERCC1, IPPK, LMNA, ZNF511, AQP7, ATXN10, PTBP1, MRM2, LRP1B, RPUSD3, TAF5L, OR7G2, TADA1, ATP23, NDUFB8, TRUB2, SYT2, VMA21, COX5B, FAAH, PTTG1, HHEX,
PCDHB2, SAMD4B, MRPS31, TUBE1, NDUFB6, MRE11, LRRC37A3, EPC2, TEDC1, VPS53, HTRA1, NR2C2AP, SMARCD2, ELMOD3, AGO2, E2F1, DET1, MED19, BRCA2, CTBP2, NDUFC1, IRX5, DIAPH3, COA6, CAND1,
DAZL, TPRKB, MRPL51, ADM5, NAA35, ZMYND8, KRABD5
